Organism: Homo sapiens
Source: DGIdb

Targets (4):
- BCL2 (BCL2 apoptosis regulator): NCI
- BDNF (brain derived neurotrophic factor): NCI
- CSF2 (colony stimulating factor 2): NCI
- NOS1 (nitric oxide synthase 1): NCI

Compound: DITIOCARB
